ovarian failure, premature
Homo sapiens, Harmonizome dataset GAD Gene-Disease Associations

Set type: disease
Association: gene-disease associations curated from genetic association studies
Measurement: genetic association by data aggregation from genome-wide association and other genetic association studies

Genes (24):
- NAT2 (N-acetyltransferase 2)
- PTEN (phosphatase and tensin homolog)
- AR (androgen receptor)
- USP9X (ubiquitin specific peptidase 9 X-linked)
- DMC1 (DNA meiotic recombinase 1)
- NOBOX (NOBOX oogenesis homeobox)
- GSTM1 (glutathione S-transferase mu 1)
- GSTT1 (glutathione S-transferase theta 1)
- PCMT1 (protein-L-isoaspartate (D-aspartate) O-methyltransferase)
- LHX8 (LIM homeobox 8)
- SPO11 (SPO11 initiator of meiotic double strand breaks)
- ADAMTS19 (ADAM metallopeptidase with thrombospondin type 1 motif 19)
- MSH5 (mutS homolog 5)
- INHA (inhibin subunit alpha)
- ACSL6 (acyl-CoA synthetase long chain family member 6)
- GPR3 (G protein-coupled receptor 3)
- MSH4 (mutS homolog 4)
- FMR1 (fragile X messenger ribonucleoprotein 1)
- CXCL12 (C-X-C motif chemokine ligand 12)
- LHCGR (luteinizing hormone/choriogonadotropin receptor)
- TAF4B (TATA-box binding protein associated factor 4b)
- FSHR (follicle stimulating hormone receptor)
- BBS9 (Bardet-Biedl syndrome 9)
- BDNF (brain derived neurotrophic factor)
